Selenium Micronutrient Network
Homo sapiens, miEAA, miRPathDB WikiPathways mature

microRNAs (13):
hsa-miR-4674, hsa-miR-143-3p, hsa-miR-5191, hsa-miR-1179, hsa-miR-3145-5p, hsa-miR-7975, hsa-miR-8053, hsa-miR-146a-5p, hsa-miR-4803, hsa-miR-17-3p, hsa-miR-4709-5p, hsa-miR-499b-5p, hsa-miR-149-5p
